Organism: Homo sapiens
Source: miEAA, miRWalk GO mature

microRNAs (17):
- hsa-let-7i
- hsa-let-7i-5p
- hsa-miR-1-3p
- hsa-miR-105-5p
- hsa-miR-106b-5p
- hsa-miR-146a-5p
- hsa-miR-185-5p
- hsa-miR-19a-3p
- hsa-miR-19b-3p
- hsa-miR-21-5p
- hsa-miR-223-3p
- hsa-miR-324-5p
- hsa-miR-335-5p
- hsa-miR-615-3p
- hsa-miR-877-3p
- hsa-miR-92a-3p
- hsa-miR-96-5p

microRNA set: GO0001875 lipopolysaccharide receptor activity
